Organism: Homo sapiens
Source: miEAA, NPInter precursor

microRNAs (3):
hsa-mir-107 hsa-mir-24-1 hsa-mir-99b

microRNA set: NPDC1
